Compounds and their targets, DGIdb
Organism: Homo sapiens
Each line gives the genes, then the name.

ATAD2 (inhibitor; GuideToPharmacology) -> COMPOUND 60 [PMID: 26155854]
ATAD2 (inhibitor; GuideToPharmacology) -> COMPOUND 57 [PMID: 26155854]
ATAD2 (inhibitor; GuideToPharmacology); ATAD2B (inhibitor; GuideToPharmacology) -> GSK8814
ATAD2B (inhibitor; GuideToPharmacology); ATAD2 (inhibitor; GuideToPharmacology) -> COMPOUND 23 [PMID: 31398032]
ATAD5 (DTC) -> RO-5-3335
ATAD5 (DTC) -> SJ000149318
ATAD5 (DTC) -> SHINJULACTONE B
ATAD5 (DTC) -> SJ000072340
ATAD5 (DTC) -> DNDI1417083
ATAD5 (DTC) -> GNF-PF-5297
ATAD5 (DTC) -> NSC-656158
ATAD5 (DTC) -> DRB
ATAD5 (DTC) -> GNF-PF-1094
ATAD5 (DTC) -> DNDI1417157
ATAD5 (DTC) -> GNF-PF-5251
ATAD5 (DTC) -> GNF-PF-3546
ATAD5 (DTC) -> SJ000082805
ATAD5 (DTC) -> 6-BROMOFLAVONE
ATAD5 (DTC) -> KN-62
ATAD5 (DTC) -> 4'-METHOXY-AURONE
ATAD5 (DTC) -> TCMDC-125630
ATAD5 (DTC) -> TRIMETHOBENZAMIDE
ATAD5 (DTC) -> 5,8-DIPRENYLOXYPSORALEN
ATAD5 (DTC) -> 4,5,6,7-TETRABROMOBENZIMIDAZOLE
ATAD5 (DTC) -> TCMDC-123770
ATAD5 (DTC) -> 8-PHENOXYCAFFEINE
ATAD5 (DTC); ALDH1A1 (DTC) -> DNDI1417300
ATAD5 (DTC); BRCA1 (DTC); NPC1 (DTC) -> DAIDZIN
ATAD5 (DTC); GRM5 (modulator; GuideToPharmacology) -> 3,3'-DIFLUOROBENZALDAZINE
ATAD5 (DTC); HSD17B10 (DTC) -> GNF-PF-4463
ATAD5 (DTC); KDM4A (DTC); HTT (DTC) -> FASUDIL HYDROCHLORIDE
ATAD5 (DTC); NFE2L2 (DTC) -> GNF-PF-1813
ATAD5 (DTC); NFE2L2 (DTC) -> TCMDC-125821
ATAD5 (DTC); NFE2L2 (DTC) -> GNF-PF-1008
ATAD5 (DTC); NFE2L2 (DTC); SLC5A7 (DTC) -> GNF-PF-5217
ATAD5 (DTC); NR0B1 (DTC); GFER (DTC) -> HISPIDULIN
ATAD5 (DTC); RAB9A (DTC) -> N-PHENETHYL-NICOTINAMIDE
ATAD5 (DTC); RXFP1 (DTC) -> N6-METHYLADENOSINE
ATAD5 (DTC); SLC29A1 (inhibitor; DTC, GuideToPharmacology) -> NITROBENZYLMERCAPTOPURINE RIBONUCLEOSIDE
ATAD5 (DTC); TP53 (DTC) -> 5-METHOXYFLAVONE
